Relations of Homo sapiens EN1 in curated interaction databases, through Pathway Commons

EN1 interacts with AHCYL1 (BioGRID) [PMID 33961781]; AHCYL2 (BioGRID) [PMID 33961781]; ANKHD1 (BioGRID) [PMID 33961781]; ARID3A (IntAct/BioGRID) [PMID 35140242]; ARID3B (IntAct/BioGRID) [PMID 35140242]; ARID4B (IntAct/BioGRID) [PMID 35140242]; ARIH1 (BioGRID) [PMID 33961781]; ASXL2 (IntAct/BioGRID) [PMID 35140242]; ATG3 (BioGRID) [PMID 33961781]; ATXN1 (IntAct/BioGRID) [PMID 35140242]; ATXN1L (IntAct/BioGRID) [PMID 35140242]; BAP1 (IntAct/BioGRID) [PMID 35140242]; BCOR (IntAct/BioGRID) [PMID 35140242]; BPTF (IntAct) [PMID 14609955]; BRMS1L (IntAct/BioGRID) [PMID 35140242]; CENPB (BioGRID) [PMID 33961781]; CHD7 (IntAct/BioGRID) [PMID 35140242]; CIC (IntAct/BioGRID) [PMID 35140242]; CSNK2A1 (BioGRID) [PMID 33961781]; CTCF (IntAct/BioGRID) [PMID 35140242]; CUX1 (IntAct/BioGRID) [PMID 35140242]; DACH1 (IntAct/BioGRID) [PMID 35140242]; DCAF16 (BioGRID) [PMID 33961781]; DCAF5 (BioGRID) [PMID 33961781]; DHX30 (IntAct/BioGRID) [PMID 35140242].
EN1 interacts with DROSHA (BioGRID) [PMID 33961781]; EIF2AK4 (BioGRID) [PMID 33961781]; EMD (IntAct/BioGRID) [PMID 35140242]; EP300 (IntAct/BioGRID) [PMID 35140242]; EP400 (IntAct/BioGRID) [PMID 35140242]; FEM1B (BioGRID) [PMID 33961781]; FNTB (BioGRID) [PMID 33961781]; FOXC1 (IntAct/BioGRID) [PMID 35140242]; GINS3 (BioGRID) [PMID 33961781]; GSE1 (IntAct/BioGRID) [PMID 35140242]; GTPBP4 (IntAct/BioGRID) [PMID 35140242]; HIVEP1 (IntAct/BioGRID) [PMID 35140242]; HMBOX1 (IntAct/BioGRID) [PMID 35140242]; JUN (HPRD) [PMID 11551904]; KAT6A (BioGRID) [PMID 35140242]; KDM2B (IntAct/BioGRID) [PMID 35140242]; KDM6A (IntAct/BioGRID) [PMID 35140242]; KMT2A (IntAct/BioGRID) [PMID 35140242]; KMT2C (IntAct/BioGRID) [PMID 35140242]; KMT2D (IntAct/BioGRID) [PMID 35140242]; MEIS1 (BioGRID) [PMID 33961781]; METAP2 (BioGRID) [PMID 33961781]; MGA (IntAct/BioGRID) [PMID 35140242]; MIDEAS (IntAct/BioGRID) [PMID 35140242]; MORC4 (IntAct/BioGRID) [PMID 35140242].
EN1 interacts with MRPS17 (IntAct/BioGRID) [PMID 35140242]; MSANTD2 (IntAct/BioGRID) [PMID 35140242]; NAP1L3 (BioGRID) [PMID 33961781]; NCOR1 (IntAct/BioGRID) [PMID 35140242]; NCOR2 (IntAct/BioGRID) [PMID 35140242]; NFIA (IntAct/BioGRID) [PMID 35140242]; NFIB (IntAct/BioGRID) [PMID 35140242]; NFIC (IntAct) [PMID 35140242]; NIPBL (IntAct/BioGRID) [PMID 35140242]; PAX6 (BioGRID/HPRD) [PMID 11069920]; PAXIP1 (IntAct/BioGRID) [PMID 35140242]; PBK (BioGRID) [PMID 33961781]; PBX2 (BioGRID) [PMID 33961781]; PBX3 (BioGRID) [PMID 33961781]; PCGF1 (IntAct/BioGRID) [PMID 35140242]; PCMT1 (IntAct/BioGRID) [PMID 35140242]; PPP2R2D (BioGRID) [PMID 33961781]; PWP1 (IntAct/BioGRID) [PMID 35140242]; QSER1 (IntAct/BioGRID) [PMID 35140242]; RIF1 (IntAct/BioGRID) [PMID 35140242]; RING1 (IntAct/BioGRID) [PMID 35140242]; RPA1 (IntAct/BioGRID) [PMID 35140242]; RPL37A (IntAct/BioGRID) [PMID 35140242]; RYBP (IntAct/BioGRID) [PMID 35140242]; SAP130 (IntAct/BioGRID) [PMID 35140242].
EN1 interacts with SCRIB (BioGRID) [PMID 33961781]; SINHCAF (IntAct/BioGRID) [PMID 35140242]; SIRT1 (BioGRID) [PMID 33961781]; SMARCA1 (IntAct) [PMID 14609955]; SMC1A (IntAct/BioGRID) [PMID 35140242]; SMC3 (IntAct/BioGRID) [PMID 35140242]; SNRPD2 (IntAct/BioGRID) [PMID 35140242]; SRRM2 (IntAct/BioGRID) [PMID 35140242]; SSBP1 (IntAct/BioGRID) [PMID 35140242]; SSU72 (BioGRID) [PMID 33961781]; TAF6 (IntAct/BioGRID) [PMID 35140242]; TAF9 (IntAct/BioGRID) [PMID 35140242]; TBL1X (IntAct/BioGRID) [PMID 35140242]; TFAM (IntAct/BioGRID) [PMID 35140242]; THUMPD3 (BioGRID) [PMID 33961781]; TLE1 (IntAct/BioGRID) [PMID 16571670, 18611861, 19956621, 33961781, 35140242]; TLE2 (BioGRID) [PMID 33961781]; TLE3 (IntAct/BioGRID) [PMID 33961781, 35140242]; TLE4 (IntAct/BioGRID) [PMID 33961781, 35140242]; TLE5 (IntAct/BioGRID) [PMID 33961781, 35140242]; TRIM37 (BioGRID) [PMID 33961781]; TRPS1 (IntAct/BioGRID) [PMID 35140242]; TWNK (IntAct/BioGRID) [PMID 35140242]; UBN2 (IntAct/BioGRID) [PMID 35140242]; UTP25 (BioGRID) [PMID 33961781].
EN1 interacts with WIZ (IntAct/BioGRID) [PMID 35140242]; YAF2 (IntAct/BioGRID) [PMID 35140242]; ZBTB9 (IntAct/BioGRID) [PMID 35140242]; ZEB1 (IntAct/BioGRID) [PMID 35140242]; ZEB2 (IntAct/BioGRID) [PMID 35140242]; ZFHX4 (IntAct/BioGRID) [PMID 35140242]; ZNF148 (IntAct/BioGRID) [PMID 35140242]; ZNF260 (IntAct/BioGRID) [PMID 35140242]; ZNF536 (IntAct/BioGRID) [PMID 35140242]; ZNF608 (IntAct/BioGRID) [PMID 35140242]; ZNF609 (IntAct/BioGRID) [PMID 35140242]; ZNF709 (IntAct/BioGRID) [PMID 35140242].